Organism: Danio rerio
Source: FishEnrichr library GO Biological Process GeneRIF Predicted zscore
Set type: genes predicted for the term from their co-expression with genes already linked to it

Genes (71):
- tpm4a (tropomyosin 4a)
- prpf8 (pre-mRNA processing factor 8)
- ajuba (ajuba LIM protein)
- vangl2 (VANGL planar cell polarity protein 2)
- msna (moesin a)
- rock2a (rho-associated, coiled-coil containing protein kinase 2a)
- ldb3a (LIM domain binding 3a)
- smad1 (SMAD family member 1)
- fbn3 (fibrillin 3)
- sulf1 (sulfatase 1)
- hmcn2 (hemicentin 2)
- slit3 (slit homolog 3 (Drosophila))
- hspg2 (heparan sulfate proteoglycan 2)
- smo (smoothened, frizzled class receptor)
- zbtb16a (zinc finger and BTB domain containing 16a)
- hapln1a (hyaluronan and proteoglycan link protein 1a)
- lamb1a (laminin subunit beta 1a)
- itga5 (integrin subunit alpha 5)
- adgra2 (adhesion G protein-coupled receptor A2)
- arf1 (ARF GTPase 1)
- mef2ca (myocyte enhancer factor 2ca)
- cdh5 (cadherin 5)
- col18a1a (collagen type XVIII alpha 1 chain a)
- fgfr2 (fibroblast growth factor receptor 2)
- zeb1b (zinc finger E-box binding homeobox 1b)
- col2a1b (collagen, type II, alpha 1b)
- dld (deltaD)
- boc (BOC cell adhesion associated, oncogene regulated)
- ednraa (endothelin receptor type Aa)
- meis1b (Meis homeobox 1 b)
- akt2 (AKT serine/threonine kinase 2)
- cdon (cell adhesion associated, oncogene regulated)
- pard6gb (par-6 family cell polarity regulator gamma b)
- srgap2 (SLIT-ROBO Rho GTPase activating protein 2)
- notch3 (notch receptor 3)
- mmp15b (matrix metallopeptidase 15b)
- foxc1a (forkhead box C1a)
- rab11a (RAB11a, member RAS oncogene family)
- cemip2 (cell migration inducing hyaluronidase 2)
- mdka (midkine a)
- naca (nascent polypeptide associated complex subunit alpha)
- jam3b (junctional adhesion molecule 3b)
- notch1b (notch receptor 1b)
- cdh2 (cadherin 2, type 1, N-cadherin (neuronal))
- vclb (vinculin b)
- macf1a (microtubule actin crosslinking factor 1a)
- plod1a (procollagen-lysine, 2-oxoglutarate 5-dioxygenase 1a)
- igf2bp1 (insulin like growth factor 2 mRNA binding protein 1)
- dusp6 (dual specificity phosphatase 6)
- fermt2 (FERM domain containing kindlin 2)
- yap1 (Yes1 associated transcriptional regulator)
- tfap2a (transcription factor AP-2 alpha)
- gpc4 (glypican 4)
- frem1b (Fras1 related extracellular matrix 1b)
- gata5 (GATA binding protein 5)
- inppl1a (inositol polyphosphate phosphatase like 1a)
- cav1 (caveolin 1)
- epha4a (eph receptor A4a)
- dtnba (dystrobrevin, beta a)
- eng (endoglin)
- net1 (neuroepithelial cell transforming 1)
- ephb4a (eph receptor B4a)
- myo18ab (myosin XVIIIA b)
- foxc1b (forkhead box C1b)
- tbx20 (T-box transcription factor 20)
- col4a5 (collagen type IV alpha 5 chain)
- myh10 (myosin, heavy chain 10, non-muscle)
- ppp2r3a (protein phosphatase 2, regulatory subunit B'', alpha)
- dla (deltaA)
- amotl2a (angiomotin like 2a)
- col4a6 (collagen, type IV, alpha 6)

Gene set: cardiocyte differentiation (GO:0035051)
